# normal protein localization to heterochromatin at silent mating-type cassette

Organism: Schizosaccharomyces pombe
Source: PomBase single-locus phenotype annotations

A cell phenotype observed in the vegetative growth phase of the life cycle in which the localization of a protein to heterochromatin at the silenced mating-type cassettes is normal (i.e. indistinguishable from wild type).

Genes whose perturbation gives this phenotype (14):
- mot2 (CCR4-Not complex subunit Mot2): mot2delta (deletion, Chromatin immunoprecipitation experiment) PMID:37279920
- cid14 (TRAMP complex poly(A) polymerase subunit Cid14): cid14delta (deletion, Chromatin immunoprecipitation experiment) PMID:17512405
- pcr1 (DNA-binding transcription factor Pcr1): pcr1delta (deletion, Chromatin immunoprecipitation experiment) PMID:15475954
- set1 (histone H3-K4 methyltransferase Set1): set1delta (deletion, Chromatin immunoprecipitation experiment) PMID:12193658
- ago1 (argonaute): ago1delta (deletion, Chromatin immunoprecipitation experiment) PMID:15218150
- tas3 (RITS complex subunit 3): tas3delta (deletion, Chromatin immunoprecipitation experiment) PMID:15475954
- caf1 (CCR4-NOT core DEDD family RNase subunit Caf1): caf1delta (deletion, Chromatin immunoprecipitation experiment) PMID:37279920
- atf1 (Atf-CREB family transcription factor Atf1): atf1delta (deletion, Chromatin immunoprecipitation experiment) PMID:15218150
- swi6 (heterochromatin (HP1) family chromodomain protein Swi6): swi6-115 (amino_acid_mutation, Not assayed or wild type, Chromatin immunoprecipitation experiment) PMID:15218150; swi6delta (deletion, Chromatin immunoprecipitation experiment) PMID:15372076
- chp1 (heterochromatin (HP1) family chromodomain protein Chp1): chp1delta (deletion, Chromatin immunoprecipitation experiment) PMID:15475954; chp1delta (deletion, Chromatin immunoprecipitation experiment) PMID:15537537
- chp2 (heterochromatin (HP1) family chromodomain protein Chp2): chp2delta (deletion, Chromatin immunoprecipitation experiment) PMID:15372076; chp2delta (deletion, Chromatin immunoprecipitation experiment) PMID:15537537
- clr4 (histone lysine H3-K9 methyltransferase (Suv39) Clr4): clr4delta (deletion, Chromatin immunoprecipitation experiment) PMID:39747188
- dcr1 (dicer): dcr1delta (deletion, Chromatin immunoprecipitation experiment) PMID:19164572; dcr1delta (deletion, Chromatin immunoprecipitation experiment) PMID:15218150; dcr1delta (deletion, Chromatin immunoprecipitation experiment) PMID:15475954
- cbp1 (ARS-binding protein Cbp1): cbp1delta (deletion, cell growth assay) PMID:18354497

Identifier: FYPO:0004378
Synonyms: normal protein localisation to heterochromatin at silent mating-type cassette; normal protein localization to heterochromatin at mating-type region; normal protein localization to heterochromatin at silent mating-type cassette during vegetative growth; normal protein localization to mating-type region heterochromatin; normal protein localization to silent mating type heterochromatin; normal protein localization to silent mating-type cassette during vegetative growth
Parent terms: is a normal protein localization to chromatin during vegetative growth
